SULFADIAZINE
Homo sapiens, Probes & Drugs

Targets (23):
- HSD17B10 (hydroxysteroid 17-beta dehydrogenase 10): biochemical pActivity 5.65
- CYP2D6 (cytochrome P450 family 2 subfamily D member 6 (gene/pseudogene)): biochemical pActivity 5.4
- LEF: biochemical pActivity 5.5
- CYP2C9 (cytochrome P450 family 2 subfamily C member 9): biochemical pActivity 5.9
- CYP1A2 (cytochrome P450 family 1 subfamily A member 2): biochemical pActivity 5.5
- REP: biochemical pActivity 6.12
- PHKA2 (phosphorylase kinase regulatory subunit alpha 2): biochemical pActivity 4.45
- FFP: biochemical pActivity 4.65
- TSHR (thyroid stimulating hormone receptor): biochemical pActivity 4.8
- CA2 (carbonic anhydrase 2): biochemical pActivity 6.47
- HPGD (15-hydroxyprostaglandin dehydrogenase): biochemical pActivity 4.45
- FBXO3 (F-box protein 3): biochemical pActivity 4.75
- DHFR (dihydrofolate reductase): biochemical pActivity 6.89
- PKM (pyruvate kinase M1/2): biochemical pActivity 4.8
- CA1 (carbonic anhydrase 1): biochemical pActivity 4.58
- TGR: biochemical pActivity 5.8
- ALOX12 (arachidonate 12-lipoxygenase, 12S type): biochemical pActivity 5.05
- CYP2C19 (cytochrome P450 family 2 subfamily C member 19): biochemical pActivity 5.9
- ALOX15 (arachidonate 15-lipoxygenase): biochemical pActivity 5.6
- LMNA (lamin A/C): biochemical pActivity 6.75
- FOLP: binding agent, inhibitor; drug target
- AURKA (aurora kinase A): biochemical pActivity 4.68
- CA6 (carbonic anhydrase 6): biochemical pActivity 4.93
